Diamond-Blackfan anemia 18
Homo sapiens, GenCC gene-disease validity submissions

Identifier: MONDO:0032668

Genes (1):
- RPL18 (ribosomal protein L18): limited (autosomal dominant, Ambry Genetics); limited (unknown, Labcorp Genetics (formerly Invitae)) PMID:28280134; moderate (autosomal dominant, PanelApp Australia) PMID:28280134 PMID:32075953
